Organism: Dictyostelium discoideum
Source: Gene Ontology annotations
Aspect: biological process
Evidence codes: IEA electronic annotation

Genes annotated directly (3):
- DDB_G0271468 (hypothetical protein): involved in, IEA
- DDB_G0271438 (hypothetical protein): involved in, IEA
- DDB_G0271458 (hypothetical protein): involved in, IEA

Further genes annotated to more specific terms (15):
DDB_G0268660, DDB_G0268662, DDB_G0268914, DDB_G0268924, DDB_G0269460, DDB_G0272871, DDB_G0274399, DDB_G0285243, DDB_G0289529, pcf11, rpa12, rpb1, rpc11, rpc2, rpc34

GO term: DNA-templated transcription termination
The completion of transcription: the RNA polymerase pauses, the RNA-DNA hybrid dissociates, followed by the release of the RNA polymerase from its DNA template.
Identifier: GO:0006353
Synonyms: DNA-dependent transcription, termination; DNA-templated transcription, termination; termination of DNA-dependent transcription; termination of transcription, DNA-dependent
Parent terms: is a RNA biosynthetic process; part of DNA-templated transcription
Child terms with annotated genes: termination of RNA polymerase I transcription (1); termination of RNA polymerase II transcription (11); termination of RNA polymerase III transcription (3)
